# GO0019534 toxin transporter activity

Organism: Homo sapiens
Source: miEAA, miRWalk GO mature

microRNAs (10):
- hsa-miR-940
- hsa-miR-7-5p
- hsa-miR-221-3p
- hsa-miR-628-3p
- hsa-miR-335-5p
- hsa-miR-92a-3p
- hsa-miR-148b-3p
- hsa-miR-26a-5p
- hsa-miR-9-5p
- hsa-miR-124-3p
